Disease: long chain 3-hydroxyacyl-CoA dehydrogenase deficiency
Species: Xenopus tropicalis
Database: Alliance of Genome Resources disease annotations
Description: A lipid metabolism disorder characterized by early-onset cardiomyopathy, hypoglycemia, neuropathy, and pigmentary retinopathy, and sudden death that has material basis in homozygous or compound heterozygous mutations in the gene encoding long-chain hydroxyacyl-CoA dehydrogenase. The effect of the mutation on enzyme activity results solely from a deficiency in long-chain 3-hydroxyacyl-CoA dehydrogenase.
Identifier: DOID:0061186
Synonyms: deficiency of long-chain 3-hydroxyacyl-coenzyme A dehydrogenase; deficiency of long-chain acyl-CoA dehydrogenase; LCHADD; LCHAD deficiency; LCHAD deficiency with maternal acute fatty liver of pregnancy; long-chain acyl-CoA dehydrogenase deficiency
Parent terms: is a autosomal recessive disease; is a lipid metabolism disorder
Evidence codes: IEA electronic annotation

Associated genes (1):
- hadha (hydroxyacyl-CoA dehydrogenase trifunctional multienzyme complex subunit alpha): implicated via orthology, IEA based on HADHA (Hsa), Hadha (Mmu)
